ATP:phosphate antiporter activity
Homo sapiens, Gene Ontology annotations

Enables the transfer of ATP from one side of a membrane to the other according to the reaction: ATP(out) + phosphate(in) = ATP(in) + phosphate(out).

Identifier: GO:0140987
Synonyms: ATP:inorganic phosphate antiporter activity; inorganic phosphate:ATP antiporter activity
Parent terms: is a ATP transmembrane transporter activity; is a organophosphate:phosphate antiporter activity
Aspect: molecular function
Evidence codes: EXP inferred from experiment; IBA biological aspect of ancestor; IDA direct assay; IEA electronic annotation; ISS sequence or structural similarity

Genes annotated directly (4):
- SLC25A23 (solute carrier family 25 member 23): enables, IDA PMID:15123600; IBA; IEA
- SLC25A24 (solute carrier family 25 member 24): enables, IDA PMID:15123600; IEA
- SLC25A25 (solute carrier family 25 member 25): enables, EXP PMID:30080851; IDA PMID:34346195; IBA; IEA
- SLC25A41 (solute carrier family 25 member 41): enables, ISS; IBA
